Relations of Homo sapiens RNF220 in curated interaction databases, through Pathway Commons

RNF220 interacts with APEX1 (BioGRID) [PMID 28986522]; CHCHD2 (BioGRID) [PMID 33961781]; CLEC3A (IntAct/BioGRID) [PMID 28514442]; CLU (IntAct) [PMID 31413325]; CTNNB1 (BioGRID) [PMID 25266658]; CUL3 (BioGRID) [PMID 35563538]; DDX54 (BioGRID) [PMID 33961781]; DYRK1A (IntAct) [PMID 35914814]; GOPC (BioGRID) [PMID 25416956]; GRIA1 (BioGRID) [PMID 36179027]; GRIA2 (BioGRID) [PMID 36179027]; GSK3B (BioGRID) [PMID 25266658]; H3-3A (BioGRID) [PMID 36089195]; H3-3B (BioGRID) [PMID 36089195]; H3C1 (BioGRID) [PMID 36089195]; H3C10 (BioGRID) [PMID 36089195]; H3C11 (BioGRID) [PMID 36089195]; H3C12 (BioGRID) [PMID 36089195]; H3C2 (BioGRID) [PMID 36089195]; H3C3 (BioGRID) [PMID 36089195]; H3C4 (BioGRID) [PMID 36089195]; H3C6 (BioGRID) [PMID 36089195]; H3C7 (BioGRID) [PMID 36089195]; H3C8 (BioGRID) [PMID 36089195]; HNRNPH1 (BioGRID) [PMID 26760575].
RNF220 interacts with LMNB1 (BioGRID) [PMID 33964137]; NOM1 (BioGRID) [PMID 33961781]; NUP43 (BioGRID) [PMID 37689310]; PELI2 (BioGRID) [PMID 34674267]; PIP (BioGRID) [PMID 33961781]; PTGER4 (IntAct/BioGRID) [PMID 28298427]; RECQL4 (BioGRID) [PMID 29229926]; RIGI (BioGRID) [PMID 32513696]; RPL27A (BioGRID) [PMID 33961781]; RPL37 (BioGRID) [PMID 33961781]; SIN3B (BioGRID) [PMID 20170641]; SPSB4 (BioGRID) [PMID 33961781]; STAT1 (BioGRID) [PMID 32814877]; TARDBP (BioGRID) [PMID 35701899]; TP53 (BioGRID) [PMID 34795231]; TRIM25 (BioGRID) [PMID 29117863]; UBE2D2 (BioGRID) [PMID 29643511]; UBE2D3 (BioGRID) [PMID 20170641]; UBE2E1 (IntAct) [PMID 19549727]; UBE2E2 (IntAct) [PMID 19549727]; UBE2E3 (IntAct/BioGRID) [PMID 19549727, 28514442, 33961781]; UBE2L3 (BioGRID) [PMID 29643511]; UBE2W (IntAct) [PMID 19549727]; USP7 (IntAct/BioGRID/HPRD) [PMID 16713569, 19615732, 25266658]; WDR5B (IntAct/BioGRID) [PMID 28514442, 33961781].
RNF220 interacts with ZC4H2 (IntAct/BioGRID) [PMID 26186194, 28514442, 33961781]; ZNF653 (BioGRID) [PMID 33961781]; ZRANB1 (BioGRID) [PMID 35944360].